negative regulation of cell septum assembly
Aspergillus nidulans FGSC A4, Gene Ontology annotations

Any process that stops, prevents or reduces the frequency, rate or extent of cell septum assembly.

Identifier: GO:1901892
Synonyms: down regulation of cell septum assembly; down-regulation of cell septum assembly; downregulation of cell septum assembly
Parent terms: is a negative regulation of cytokinesis; is a negative regulation of cellular component organization; is a regulation of cell septum assembly
Regulates: negatively regulates cell septum assembly
Aspect: biological process
Evidence codes: IMP mutant phenotype

Genes annotated directly (1):
- ANIA_05822 (tyrosine protein kinase SWE1): acts upstream of or within, IMP PMID:11606533
